INHBB (Homo sapiens): relations recorded in curated interaction databases

INHBB interacts with ACVR1 (HPRD) [PMID 11266516]; ACVR1B (BioGRID/HPRD) [PMID 9202237, 11266516]; ACVR1C (IntAct/BioGRID) [PMID 25241761]; ACVR2A (BioGRID/HPRD) [PMID 9202237, 11266516, 28126904, 33961781]; ACVR2B (BioGRID/HPRD) [PMID 9202237, 33961781]; BMPR2 (BioGRID) [PMID 28126904]; CRIPTO (BioGRID) [PMID 28126904]; FNTA (IntAct/BioGRID) [PMID 21988832]; HNRNPH1 (BioGRID) [PMID 26760575]; IGSF1 (BioGRID/HPRD) [PMID 11266516]; INHA (HPRD) [PMID 11134153]; INHBA (HPRD) [PMID 11134153]; INHBC (HPRD) [PMID 11134153]; MXD4 (HPRD) [PMID 15196700]; PKN1 (BioGRID) [PMID 33961781]; SLC9A7 (IntAct) [PMID 15840657].